Transcription factor: CSRNP2 (cysteine and serine rich nuclear protein 2)
Species: Homo sapiens
Database: ChEA3 tissue library, prostate
Content: genes co-expressed with the factor in samples of this tissue

Co-expressed genes (300):
ALDH3A2 SLITRK6 SSX9P IQSEC2 SMC1B AF277315.13 GUCY2D RP13-16H11.9 CLRN3 SSX6P PEG10 SSX3 GRM8 CTAG1B ZNF729 ZNF98 MAGEC2 SSX2B AC010091.1 CTAG1A RGS2 IRX5 SSX2 MAGEL2 VIL1
APLN RP4-725G10.4 RP11-402P6.15 PRSS41 CCND1 CTAG2 RP11-1E11.1 DDX43P3 RALGPS2 GPR37 ABRACL CDKN1B GUCY1A2 DBX2 KRAS EPHA3 TPTE RP3-422G23.4 SMPDL3A CGB2 MAGEB2 AC255093.1 AC005307.3 DPEP3 ANKRD26P1
REPS1 DAZAP2 SLC47A1P1 JPH3 KNOP1P5 C2CD5 CTD-3187F8.6 DPPA5 CITED2 PAPSS1 BMP6P1 VN1R87P SRRM3 YBX2 FAM111B CILP2 TM4SF5 PON1 HSPB1 HBE1 NKX2-5 MLLT10P1 DOK6 ZNF676 ZNF723
MAGEA4 RP11-561N12.2 GRIN2D RP11-407N17.3 RIBC2 GABRB2 SGCZ RP11-763B22.7 IGLVI-56 GFY CH507-210P18.3 PAN2 IGLVV-58 TMT1A AC104073.1 CCKBR SV2A SCYL2 RP11-746P2.3 CGN MLLT10P2 POU4F2 VN1R110P NUCKS1 RP11-187C18.3
OCRL SPDYC IGHV7-81 LMBR1 TMT1B HNRNPA1 FEM1AP2 AVPR1A SEMA6A ZNF789 AF146191.6 ASB9 GABRB1 RAB5B FAM20B GON4L ACY3 PXMP2 RP11-1217F2.22 BCORL1 GABRA1 RP11-206L10.17 LL22NC03-30E12.13 MSI1 ARID3C
RP11-344E13.1 VN1R85P CR769776.3 DCAF12L2 OR8A1 MFSD6L IRX3 ZBTB41 PLEKHF2 AC255093.2 FOXO1B PLA2G3 RP1-142F18.2 BNIP3P30 AGGF1P10 HNF4G OR8Q1P EZHIP HLA-DQB1 RASA4 CBX5 PCDHB8 UNC119B CGGBP1 GTF2IP4
TMBIM6 SLC25A15P4 KIFAP3 NEMP1 RTN4RL1 ZBTB10 RRAGD VWA5B2 NXF2 PCDH20 CA11 SLAIN1 TCF15 ZNF492 TPR SOCS2P2 IGLVIV-59 NHSL1 KIF5A RP11-111F5.2 FEM1AP1 CYP2C8 LL0YNC03-29C1.1 RP11-551L14.7 SLC38A4
EPS8 ZNF727 RHOT1P1 MEIOB SUDS3 AP000445.1 LIG1 RSL24D1P3 PPY2P SNAP91 GUSBP12 FAM222B GAS2 ZNF681 ZBTB39 TBC1D3JP PRSS21 TM6SF2 GXYLT1 CAMK2D IGHVII-78-1 MUC13 SP1 NCR3LG1 TNNI3
PTH2 GXYLT1P3 PTMAP5 CLIP2 SPINK1 TOMM20 MYO1D CRLF1 ENTREP2 UBL3 PBLD H2AZ2 CGB1 ATXN7L3B ALDH5A1 RPRD2 CDK2AP2P2 PCDHA8 RBM22P3 KCNMB4 PTMS TRIM36 CYP51A1 ZNF664 NHERF4
ALDH1L2 AKAP9 GTF2I RP13-492C18.2 GPR162 PTGER4P2 UBE3B PCDHB2 TNKS SHISA8 OSBPL8 A1CF PCDHB17P SUN1 ADCY6 CERS1 ZNF595 RBM11 MTND1P14 ZNF384 EFNB3 CHMP2B RADX RNASEH1P1 CASKIN1
WDR17 ZDBF2 ICAM5 HNF1A ZNF849P NEK7 TDRD9 CALM3 CYCSP41 RP11-22B23.1 VPS41 SLC38A2 TOX3 RAB21 IPO9 FOXJ2 ADSS1 ALCAM PCDHA13 MZT1 XPR1 BAZ2A RP11-21I4.3 ANKRD52 C5
EIF4B ALG10B BLTP3B PHETA2 FOXD4 ZNF92 TULP3 ESYT1 SART3 AMOT RP11-22B23.2 CDK2AP2P3 NAP1L3 MYRF CNIH2 NUDT21 TMSB10 CADM2 GLUD1 GUSBP10 TLX2 ABCA3 WASL RARRES2P11 NUP133
